Set: vacuolar transport (GO:0007034)
Species: Caenorhabditis elegans
Database: WormEnrichr library GO Biological Process GeneRIF
Set type: genes linked to the term through PubMed papers that mention both

Genes (13):
- vps-33.2 (Vacuolar protein sorting-associated protein 33B)
- vha-6 (V-type proton ATPase 116 kDa subunit a 3)
- rab-10 (Ras-related protein Rab-10)
- cav-2 (Caveolin-2)
- eff-1 (Protein kinase domain-containing protein)
- vha-5 (V-type proton ATPase 116 kDa subunit a 2)
- vps-33.1 (Vacuolar protein sorting-associated protein 33A)
- cup-5 (Polycystin cation channel PKD1/PKD2 domain-containing protein)
- exoc-7 (Exocyst complex component 7)
- mrp-4 (Multidrug resistance-associated protein 1)
- exoc-8 (Exocyst component Exo84 C-terminal domain-containing protein;PH domain-containing protein)
- tat-1 (Phospholipid-transporting ATPase tat-1)
- vps-32.1 (Charged multivesicular body protein 4b)
